# Contracture of joint of hand

Organism: Homo sapiens
Source: DisGeNET, all sources
Class: Anatomical Abnormality

Score 0.1 to 0.3 (53):
ALX3, CAPN3, CAV1, CDH3, CCR6, CNTN1, COL11A1, CCN2, DHCR24, ERCC6, EZH2, FGFR3, FHL1, HLA-DRB1, HOXD13, HSPG2, IRF5, MYH3, ROR2, DDR2, OCRL, ORC1, PAX3, POR, PEX5,
TBX15, TGFBR1, TGFBR2, TPM2, UROS, NAA10, TP63, LARGE1, PIGL, ADAMTSL2, MED12, PQBP1, ALG3, SYNE1, PHGDH, FLVCR1, RAB23, MAGEL2, BCOR, PLEKHG5, PIEZO2, KIAA0319L, WDR73, SCARF2, SLC39A13,
AMER1, CCBE1, GTF2H5

Score below 0.1, mostly text-mined (2):
- ECEL1 (endothelin converting enzyme like 1)
- MYPN (myopalladin)

UMLS: C0158113
